Organism: Homo sapiens
Source: TransmiR v3, ChIP-seq

Level 1: binding at a predicted promoter (7):
- hsa-mir-12136
- hsa-mir-3185
- hsa-mir-10a
- hsa-mir-612
- hsa-mir-7-3
- hsa-mir-10396a
- hsa-mir-3648-2

Level 2: binding at a promoter supported by high-throughput data (1):
- hsa-mir-598

Transcription factor: CSDC2 (cold shock domain containing C2)
